GO term: soft palate development
Species: Rattus norvegicus
Database: Gene Ontology annotations
Description: The biological process whose specific outcome is the progression of the soft palate from an initial condition to its mature state. This process begins with the formation of the structure and ends with the mature structure, whatever form that may be including its natural destruction. The soft palate is the posterior portion of the palate extending from the posterior edge of the hard palate.
Identifier: GO:0060023
Synonyms: palatum molle development; velum palatum development
Parent terms: is a animal gross anatomical part developmental process; part of secondary palate development
Aspect: biological process
Evidence codes: IEA electronic annotation; ISO sequence orthology; ISS sequence or structural similarity

Genes annotated directly (6):
- Col11a2 (collagen type XI alpha 2 chain): involved in, ISO
- Arl15 (ARF like GTPase 15): acts upstream of or within, ISO
- Foxe1 (forkhead box E1): involved in, ISO
- Sox11 (SRY-box transcription factor 11): involved in, ISS; IEA; ISO
- Tshz1 (teashirt zinc finger homeobox 1): acts upstream of or within, ISO
- Tbx1 (T-box transcription factor 1): involved in, ISO
